Organism: Homo sapiens
Source: Gene Ontology annotations
Aspect: biological process
Evidence codes: IEA electronic annotation

Genes annotated directly (3):
- NTRK2 (neurotrophic receptor tyrosine kinase 2): involved in, IEA
- BDNF (brain derived neurotrophic factor): involved in, IEA
- PLAT (plasminogen activator, tissue type): involved in, IEA

GO term: trans-synaptic signaling by BDNF, modulating synaptic transmission
Cell-cell signaling between presynapse and postsynapse, via the vesicular release and reception of brain derived neurotrophic factor (BDNF), that modulates the synaptic transmission properties of the synapse.
Identifier: GO:0099183
Parent terms: is a trans-synaptic signaling by BDNF; is a trans-synaptic signaling, modulating synaptic transmission
